Gene list: C27H46O3 (HMDB06894)
Species: Homo sapiens
Database: Enrichr library HMDB Metabolites
Set type: enzymes and proteins linked to a metabolite
Resource: http://www.hmdb.ca/downloads

Genes (11):
- ADH1B (alcohol dehydrogenase 1B (class I), beta polypeptide)
- ADH1C (alcohol dehydrogenase 1C (class I), gamma polypeptide)
- ALDH1A3 (aldehyde dehydrogenase 1 family member A3)
- ALDH7A1 (aldehyde dehydrogenase 7 family member A1)
- ADH1A (alcohol dehydrogenase 1A (class I), alpha polypeptide)
- ADH7 (alcohol dehydrogenase 7 (class IV), mu or sigma polypeptide)
- ALDH9A1 (aldehyde dehydrogenase 9 family member A1)
- ADH5 (alcohol dehydrogenase 5 (class III), chi polypeptide)
- ALDH2 (aldehyde dehydrogenase 2 family member)
- ALDH3A2 (aldehyde dehydrogenase 3 family member A2)
- ALDH1B1 (aldehyde dehydrogenase 1 family member B1)
